# proprotein convertase 1/3 deficiency

Organism: Danio rerio
Source: Alliance of Genome Resources disease annotations
Evidence codes: IEA electronic annotation

A syndrome characterized by severe childhood obesity, hypoadrenalism, hypogonadism, reactive hypoglycaemia, and elevated circulating levels of certain prohormones that has material basis in homozygous or compound heterozygous mutation in the PCSK1 gene on chromosome 5q15.

Associated genes (1):
- pcsk1 (proprotein convertase subtilisin/kexin type 1): implicated via orthology, IEA based on PCSK1 (Hsa)

Identifier: DOID:0111698
Synonyms: obesity and endocrinopathy due to impaired processing of prohormones; obesity due to prohormone convertase I deficiency; obesity with impaired prohormone processing; PCI deficiency; PCSK1-RELATED CONDITION
Parent terms: is a autosomal dominant disease; is a autosomal recessive disease; is a syndrome; is a endocrine system disease; is a obesity
